ART4
Homo sapiens, miEAA, miRTarBase mature

microRNAs (23):
- hsa-miR-125b-1-3p
- hsa-miR-1303
- hsa-miR-132-3p
- hsa-miR-188-5p
- hsa-miR-193b-5p
- hsa-miR-197-3p
- hsa-miR-212-3p
- hsa-miR-3190-5p
- hsa-miR-3941
- hsa-miR-411-5p
- hsa-miR-4643
- hsa-miR-466
- hsa-miR-4666b
- hsa-miR-4672
- hsa-miR-4789-3p
- hsa-miR-483-5p
- hsa-miR-5011-3p
- hsa-miR-5580-5p
- hsa-miR-5692a
- hsa-miR-6076
- hsa-miR-6797-3p
- hsa-miR-6832-5p
- hsa-miR-6866-3p
